# lymph node

Organism: Homo sapiens
Source: Harmonizome dataset TISSUES Text-mining Tissue Protein Expression Evidence Scores
Set type: tissue
Association: protein-tissue associations from automated text-mining of biomedical literature
Measurement: association by text-mining

Any of the rounded masses of lymphoid tissue that are surrounded by a capsule of connective tissue, are distributed along the lymphatic vessels, and contain numerous lymphocytes which filter the flow of lymph. (BRENDA Tissue and Enzyme Source Ontology, BTO_0000784)

Genes (1649):
CD4, CD86, CD40, CD83, CD80, ERBB2, CCR7, CSF2, CD209, FOXP3, CD40LG, TP53, TLR9, PGR, CD79A, BCL6, SMUG1, HLA-B, ZNF135, IL4, VEGFC, TLR7, ESR1, CCL21, IFNA1,
TLR4, SCN10A, KLK3, CD276, TNF, CCL19, IL2, CD34, TLR2, MYD88, ITGAM, CD68, CDH1, CD5, CD1C, EGFR, ICAM3, LY75, CD44, CCR5, IL10, FLT3, PDPN, ICAM1, OSTC,
IDO1, TLR3, SELL, CTLA4, ITGAE, TG, CLEC4C, CD19, MRC1, DCT, NCAM1, TGFB1, CD69, TSLP, CXCR5, THY1, CXCL13, HLA-A, LAMP3, IL1B, CCR6, CXCL10, MLANA, CCL20, PMEL,
CD1D, CCND1, AICDA, APP, KRT20, MUC1, CD38, CD6, CXCR3, CD207, IRF4, IRF7, GZMB, CDKN2A, ALB, CXCL12, CD27, IL6, CCL22, PCNA, MMP9, PTPRC, KRAS, HLA-C, FSCN1,
LYZ, CCL3, FER, HRAS, CCL17, LTBR, LYVE1, CLEC4M, VEGFA, FSCN3, RELB, NELFCD, BCR, STAT3, BIRC5, PRF1, TNFSF13B, FSCN2, CCL2, NRAS, CCL13, TYR, MMP2, MAGEA3, B3GAT1,
ENO2, MADCAM1, FASLG, RET, CD1B, AFP, TBX21, MBP, KRT19, FUT4, CALCA, IL17A, HBA1, HBA2, IL23A, ITGAL, RIGI, CXCL9, ACP3, CCR2, TNFSF4, TLR8, LMNA, CTSD, PDCD1LG2,
PTGS2, CCL5, STAT1, SIRPA, KRT7, BCL2, CD7, VCAM1, APOLD1, CD163, CD70, MOG, IRF3, IL7R, TRAC, RAG2, AKT1, TNFRSF1A, ALK, F8, BATF3, ANKRD11, HMGB1, IL2RA, ITGA4,
TLR1, CHGA, FLT4, CRNN, TLR5, SYP, TSPO, MIB1, PAX5, CD33, CCL4, PTEN, CD22, NOD2, MKI67, CD58, PLAU, MET, PDLIM7, TNFRSF18, ALPP, ALPG, ALPL, SYK, TNFSF10,
CD24, CCR1, PRNP, CLEC6A, IL1A, TNFSF9, CD82, KRT5, LTA, HSPA4, CXCR4, SERPINB3, STAT6, FCGR2B, SST, MMP7, IL12B, GATA3, LAMP1, CLEC9A, HLA-DRB1, RAG1, TYROBP, TIA1, CARD17P,
FHIT, CX3CR1, CTSS, FN1, S100A9, KLRK1, TYMP, MBTPS1, PHYH, HSP90B1, CLEC4A, DNTT, CRP, RARRES2, IL7, CMKLR1, LGALS3, REL, MTOR, LTB, IL5, CCL18, BCL2L1, CALR, NLRP3,
MDC1, ICOSLG, S1PR1, IFNA2, HPSE, FLT1, MIR21, CRLF2, CTSC, PAX2, RBP3, HSPD1, PTGER4, VEGFD, CD9, NRP1, SH2D1A, CA9, MLH1, ERVW-1, IFNB1, IL21, TIMP2, MARCHF1, STAT4,
IL15, MX1, HLA-E, SPP1, MUC2, ADAM22, TCL1A, GJB6, IL18, GCSAM, B2M, TFRC, FOXP1, FOLH1, SCARB2, CD200, BAX, CCL25, LY96, TIMP1, IRF5, CCR3, EDA, CXCL11, CIITA,
HIF1A, NCR1, NOTCH1, CD36, CDKN1B, CR1, TERT, SRC, XCR1, NFKBIA, LAG3, CD8A, CXCL1, ALYREF, SCARB1, LILRB4, BSG, MPO, TYMS, ANXA5, ACKR1, CDX2, CD8B, MTA1, ICAM2,
CASP3, RASSF1, CTNNB1, KRT14, MSH2, CSF1R, AR, B4GALT5, IFNG, IGHV5-51, CLEC7A, IL3, WT1, OAT, CARD9, CD81, CD48, SPIB, CXCR6, TLR6, GKN2, BRCA1, SLC35B2, IL13, S100A4,
LCK, DPYD, GLYCAM1, MDM2, JUN, EZH2, TMEM11, CD47, PIK3CA, GAST, KLHL27, HBEGF, CCR8, BTLA, CD46, ACE, MEN1, KLRB1, CXCL8, MMP1, EBAG9, TNFRSF1B, CD74, AIRE, NKX2-1,
INS, CD274, TICAM1, SERPINA9, AHR, HLA-G, CD200R1, LGALS1, SELE, SLAMF1, SELP, RUNX3, CXCL16, NT5C, CHST4, FTL, FTH1, VIL1, IL27, RELA, SDC1, PCCA, SLC2A1, SCGB2A2, CD1A,
TNFRSF8, ITGAX, BST2, BTK, PROX1, BCL10, SAMHD1, PDCD1, TGFBR2, IFNAR2, SOCS1, IFNA17, POU2AF1, CASP8, PRDM1, CR2, CXCL2, CD79B, MMP11, FBXO8, CTSB, TNFSF18, IRF1, PROM1, NAAA,
FCGR1A, HLA-DPB1, TIMD4, KITLG, LILRA6, MFGE8, NOD1, TCHH, CDKN1A, ERBB3, GLB1, IFNA21, SMAD4, KRT8, BIRC7, TNFRSF6B, CCL7, FDCSP, SOCS3, PTPN11, TRAF6, MIF, IRF8, MUC5B, C5AR1,
MYC, TNFRSF13C, GYPC, SKP2, HSP90AA1, GSTP1, EPCAM, FUT7, CLEC4G, TNFSF11, TNC, UMPS, CCR4, CADM1, CCL8, IFNAR1, MMP3, IGH, CLEC10A, JAK2, CD63, ITGA2, TNFRSF14, JAG1, TNFSF8,
NT5E, LUM, LILRA4, APOBEC3G, SELPLG, BMI1, SAG, WAS, UNC93B1, PIP, NOS2, CD247, IL27RA, CDH17, MALT1, SPG7, TICAM2, ITGA5, CCL27, RB1, THBS1, CHST2, MMP8, NSL1, BRCA2,
MUC6, ID2, RAC1, VIP, ARG1, KLRC1, CX3CL1, CCL1, TIPARP, CISH, ETS1, VDR, AXL, IFNL1, EPHA2, MMP14, SIPA1, IGHV1-2, ERCC1, PTH, TAPBP, RAC3, NBL1, LYN, CAMP,
ACTG1, MYCL, CTSL, ACTB, CEACAM5, TNS1, CLEC2B, HLA-DMA, CLEC3A, PIDD1, EZR, GPR15, TXNL1, ICOS, MIR146A, PPBP, C3AR1, USP22, CCL11, RORC, IFNGR1, C3, STING1, IGHV4-39, AFF2,
CXCL14, SIGLEC10, SEPTIN4, CTTN, IL12RB1, GAPDH, LILRB2, EBI3, ITGB2, CXCR2, TK1, CSF3, PLG, HAVCR1, PPARG, LAIR1, ACKR3, CDH2, POMC, CD84, CCRL2, IGHV3-9, TNFSF14, LGALS9, IGHV3-30,
DKKL1, FLT3LG, CDC42, RECK, HECA, EIF3A, IL1RN, THBD, KLRD1, VWF, MYO1G, LTF, CXCR1, TFE3, DCLK3, PTPRD, XCL1, S100A8, PEBP1, CTNND1, TREM1, NME2, LARS1, BRMS1, PTPN12,
HRH4, ESR2, FCRL4, SLC5A8, CD37, BRMS1L, APOE, BCL3, SPI1, JAG2, MUC4, ALCAM, IL33, DHCR7, LAPTM4B, IL6R, DLL1, TIMP3, PRKN, SEMA4D, XBP1, IL1R1, ENG, DSP, ADA,
ZBTB46, PTGDR2, SWAP70, RFXANK, CD101, MIR100, PRAME, IGHV4-34, LMO2, ZEB1, CD1E, MAVS, SHC4, CSN1S1, LY9, CLEC4E, MCM7, MSLN, DNAH8, DEFB4A, PDGFRA, NPS, SFN, CAV1, MICA,
MAPK8, JAK3, MMP12, KISS1, SGPL1, KRT18, PTHLH, CCND3, IGF1R, FCER2, CCND2, FCER1A, IL16, TAP1, ABL1, EWSR1, NGFR, PGM1, TIRAP, IL22, PSCA, CLDN7, MACC1, AOC3, CDK4,
SERPINB1, ITGB3, GRP, P2RX7, TAC1, STAB2, STAT2, PSMB10, CTSE, CLDN4, IGLV7-43, CSTA, PTCH1, CD180, TNFRSF11B, MGAT4C, RDH11, RGS1, MMP13, MCAM, FCER1G, CCL15, MERTK, MAPK3, ABCB1,
CDR2, CSF2RA, MTA2, SIGIRR, BATF, TRAF1, MAGEA1, FGF2, LILRB1, CLPS, BCL2L11, DCSTAMP, SEMA4A, KDR, S100A2, SLC5A7, GP2, HMOX1, LONP1, DAPK1, SGO1, AGER, CCL16, DLL4, ATM,
HMGA2, TNFAIP8, FCGRT, IGF1, IRAK4, CD52, IFNLR1, COL18A1, TFDP3, CD226, BIRC3, FLNA, ERBB4, GOT2, HDAC9, ANGPT2, YBX1, NLRC4, F3, CCL4L1, MIR25, MCM2, CD72, MIR10B, PIGR,
TF, CNPY3, MIR17, DOCK2, TCF4, HYOU1, MYBL1, GPI, SAMM50, PTPN3, CCNB1, MTDH, PGRMC1, ITGA3, BECN1, KLF10, CXCL5, VAV1, IL32, KLRG1, ANXA1, FOS, H3-7, CCL4L2, MMP21,
TIAM1, MGAT5, H3-3B, H3-3A, ATP2C1, GNLY, CLDN1, TAT, NBPF10, LOX, NME1, S1PR3, MDK, MUM1, YME1L1, RAF1, MECOM, GPR183, NME1-NME2, PDCD4, ANXA2, UBTD2, CDK2, MCM3, TXN,
HGF, BCL11A, MSR1, TBX1, MEFV, STMN1, TFF1, RPSA, NRP2, ALDH1A2, FCRL1, IRAK1, SLC11A1, MIR223, NFAT5, SERPINE1, RNASEH2A, PAX8, PTTG1, GPC3, THPO, RIPK2, XIAP, TGFB2, TYRO3,
MYCN, RAB1A, MSH6, SPPL2A, ADGRG6, TP63, GOT1, TWIST1, MAPK14, ISG15, FXYD5, PLOD2, MAEA, IRAK3, HYLS1, MRAP, IFNL2, F2RL1, SDHB, CD55, GGT1, PTN, FCAMR, BRAF, NOTCH2,
LGALS7, S1PR4, GLI1, ASRGL1, STAB1, ESAM, PRSS3, PRTN3, PARP1, JUP, DAP, TIGIT, GCG, TRIM29, SOX2, EIF2AK3, MARCO, ATG16L1, S100B, SNCG, MIR183, CYP27B1, FPR3, MYB, NEU2,
BTG1, RETNLB, SCGB2A1, CD99, CD200R1L, TNFRSF11A, LSP1, PPY, HMMR, LTO1, NPM1, ISG20, ID1, CLECL1, TRAF3, F2, OLR1, DNMT3B, SLC6A7, CTSA, AIMP1, AGR2, AIM2, FCGR2A, KLRA1P,
CLEC12A, CCL24, TNFRSF9, SFTPD, LILRP1, PLXNA1, HPR, MSN, H2AC20, HP, MBL2, ADAM28, STOML2, H2AC18, H2AC19, ZNF185, PRKDC, ILK, PVR, LDLR, TFF3, TGFBR1, NDRG2, UPK3A, ITGA6,
PXN, PDGFB, NOTCH2NLA, CEACAM1, NFKB1, MTA3, GIMAP5, MITF, IGF2, PLP1, MB, TPX2, CDH3, FCRLA, TRAF5, ADGRE5, LAIR2, HEATR6, CARD11, G6PC2, NFATC1, SART1, ZNF77, CYTIP, UPK2,
CSF1, CEACAM6, SNAI1, CCL23, FXYD3, ABCG2, ITGB7, L1CAM, HDAC10, DECR1, MIR221, HSPA14, DCPS, FYN, FGF4, DICER1, SOX11, SERPINB13, SOD2, SMAD2, TARP, ANGPTL4, ZC3H12D, DPP4, ALDH1A1,
REEP5, FGFR1, HRH2, ZEB2, TMPRSS4, FADD, TRIM16, BCL2A1, NDRG1, RGMA, IGIP, SIGLEC14, PAK1, IL4R, NXN, DPT, PDGFRB, CLEC1B, CD59, DOCK5, ITGB1, BAG1, CREB1, TYRP1, GPS1,
GAS6, NLN, TYK2, MMP10, DDX41, TREM2, FOXO4, RPE, GUSB, SLC5A5, MIR214, BACH2, DNMT1, TPBG, MIR145, DKK1, ABCC1, DSG3, SEBOX, GGT2P, PFN2, SPARC, SMAD3, HLA-DQB3, S100A6,
LEP, HLA-DRB4, IRX2, FGL2, SKIL, NR3C1, OCLN, CTSZ, FOXP2, IKZF3, CD151, ETV4, MAGEA9B, MAGEA9, EFNA1, NME4, LTB4R, GNPDA1, TSC22D3, NEDD9, MAGEC1, EIF2AK4, PLAUR, AVIL, FAP,
RIOX2, LAMP2, WAPL, PFN1, TOX3, CCAR2, FGFR2, GPNMB, FOXC2, HTRA1, CDH5, UBD, TGM2, PROS1, PER1, FCMR, DROSHA, CD3E, TPO, NBPF8, TENM1, AMFR, CD93, MTSS1, WNT5A,
DHDH, OXA1L, REV1, ELANE, CALD1, DEFB103B, AKT2, EIF4E, GNAI2, PTP4A3, ARHGAP45, CLTC, LAP3, BST1, CCNG2, TOX4, NGF, LXN, CRTAM, SATB1, GAD2, TBK1, S100P, GSTA2, CDA,
GZMA, NME3, TRIM5, DAPP1, CELA3B, AGO2, CCN1, ITGAD, EEA1, GPR17, CASP9, DDX56, C1QBP, MIR210, MIR31, TOP2A, PLXNB1, CIP2A, FOXO1, DERL1, IL13RA2, PDXK, CTSK, PEBP4, IL2RG,
TTR, SLPI, GSTA3, JMJD6, EPX, TNFAIP3, DCANP1, SDHD, PMS2, PPIA, LASP1, STAG2, TSHR, GSTA4, SERPINB9, SLAMF6, NCR3, ANG, GSTA1, APOH, TNFRSF25, PIN1, MUCL1, SMAD7, REG1A,
MAP4K1, PDCL, PLEKHB1, ST3GAL4, ADAM17, ERAS, SLAMF7, HSPA8, TFPI2, CTAG2, ALLC, CDSN, TLR10, CYP1A1, ACRBP, LZTS1, CD300A, B4GALNT1, PRDX1, TGM3, RPS19, KIT, IFNL3, PLCG2, GNRH1,
SEC61A1, CDKN1C, ARID1A, DKK3, FGFR4, CD300E, RAE1, EMP1, XRCC1, EIF4EBP1, FYB1, SLURP1, CA12, CD244, SP1, CD2AP, VIM, CALB2, ADAMTS2, SERPINB2, SDCBP, CYLD, ATN1, HOXC4, ZNF544,
TOPAZ1, RNF145, SLC15A4, NAA35, KPNA2, MAGEA6, SEMA3A, CYCS, ING4, RHBDD3, DSC2, LATS1, SPHK1, DCC, CFLAR, IVL, MIR191, SPN, JAK1, HVCN1, RDX, SERPINA5, RRP1B, PHB2, GRB7,
ACTR1B, TOLLIP, MRPL1, FPR2, TMSB10, PI3, APCS, EBF1, PPM1D, AQP3, C1R, TJP1, RACK1, FCRLB, SLC29A1, IGFBP3, PRRC2A, ART1, CDH13, PNMA2, TOP1, MIR93, CLEC1A, DIAPH2, MIR19A,
CXADR, MAFB, GLE1, WASL, GABARAP, DOCK8, PDE4DIP, SCGB1A1, MIR203A, MS4A1, CLEC2A, CHST14, RPS6KB1, WWOX, NECTIN1, MAGEA4, RBPJ, CXCL3, IFIT3, USH2A, IL12A, NKX2-3, IL23R, PRCC, DEFB103A,
KRT17, BLNK, ABCC3, IL33R, CAPNS1, CD14, ZHX2, LYPD3, PKN1, IL11RA, CLDN3, TFG, MMP26, LDHB, TMPRSS2, HLA-DRB5, TMEM115, CST3, PTGDS, RRM2, EML4, DNM2, SRY, VCAN, CEACAM8,
CBL, RAD51, ELAVL1, IL10RA, GLS, MC1R, CD2, KLF17, LGMN, PIR, MAP4K2, FUT2, FOXM1, NFKBIE, CA2, SLC7A5, KLF6, SLC17A5, CSN1S2AP, AREG, PGF, ROCK1, ATG5, BAG6, CLDN24,
MSH3, SCARF1, ROBO1, ANO1, AREL1, TCIM, RRM1, COPS5, ANXA7, LOXL2, VEGFB, SH3BP5, AKAP17A, MICB, PTBP2, S100A7, EPHA1, NUMBL, IRGM, TSC2, SPON2, VANGL1, EOMES, P2RY11, PPAN-P2RY11,
PCYT1A, TRIM44, S1PR5, KIR2DL1, ITK, POLR1D, CDR1, CENPV, PPP1R13L, SOS1, DIABLO, SHH, ANGPT1, CRMP1, MIRLET7B, JAM3, GLS2, OASL, IFIT1, SP100, DGAT2L6, RAD21, FPR1, EFEMP1, ARIH1,
CCNE1, CTSG, AMD1, ITGB4, GIMAP1, CABIN1, COX5A, CD28, BATF2, TRIM37, PTPN22, PTGES, COBLL1, CARTPT, TREML4, MVP, TAS1R3, AKAP13, HYAL1, KLF2, NONO, NFIL3, MLNR, SSTR2, AOAH,
LCN2, TSN, PKM, DDX19B, ITGAV, SPDEF, MCM6, PTPRG, DSG1, CD5L, TNFSF15, CMA1, CASP10, NOTCH4, OCA2, ECM1, NES, SIGLEC7, HMBS, HRH1, WARS1, MAP4K4, SKAP1, ANTXR1, CERS2,
AMACR, CIMIP1, CAMKV, NFKB2, FLOT2, PTER, SERPINA1, FOXC1, ZBTB7A, STX3, ARHGEF16, EPHA7, MAGEB3, IFIH1, MAP2K3, ADAM19, DOCK11, JAM2, MAPK1, LDHD, SEMA6D, FMNL1, ID3, NOTCH3, GADD45B,
HDGF, IFIT2, CDK6, CST4, PDCD2, ANPEP, HNRNPA2B1, RGS16, SMG8, RGPD4, ECH1, OSM, MYOG, PRL, PLXNC1, MFHAS1, RHD, MIR96, EPHB4, PFN4, PMP2, NCF1, PPP3R1, TRIAP1, EGR2,
CAT, HSPG2, OR4K5, CDC6, TET2, FBXW7, AQP5, DSC3, IRF6, FGF1, IL31, PDGFD, GSTM1, SIRT1, CDKN2B, CSF3R, C1QA, CSE1L, AURKB, CLLU1, DYNC1I2, TANK, WRAP73, MNX1, SMARCA2,
LSR, WRAP53, IRF2, KNG1, TRIM56, USP38, CD2BP2, SCAF1, CDC25B, SALL4, ELF3, LILRA2, TAGLN, WNT1, DLEC1, ST8SIA4, MUC16, PTPN2, MIR107, FEV, JPT1, PER2, SIGLEC9, FOSL1, HTATIP2,
SCPEP1, TERF1, PLK1, NCOA1, PINX1, CCL26, LOXL4, SERPINB5, ST14, GJA1, APPL1, RASSF7, FBLL1, AQP1, NDUFS4, NOS3, PIH2, RAB27A, RNASE2, CD160, ROCK1P1, LGALS7B, CHEK1, APRG1, HDAC1,
CRABP1, VSIG4, SPINK1, CD320, PLVAP, ARHGDIB, FOXO3, GIMAP7, FNBP4, PKP2, F11R, PDC, CHI3L1, ACTA1, MMP16, FCRL3, STARD3, BAGE2, CD53, LGALS3BP, MMUT, VCP, PLEK, UAP1L1, AZI2,
ADGRE1, PTGS1, MAP3K8, STC2, GFAP, RIN2, KLF4, MTAP, STAT5A, ATAD2, AXIN1, IKBKE, GIMAP6, NOCT, NQO1, MEGF6, MLN, HLA-DQB1, S100A12, NUGGC, ANKRD34B, FCGR3A, LIM2, GIMAP4, PICALM,
GRN, PCGF2, FOXN1, IFT122, CXCL6, FOXA1, DEFB1, TP73, ENPP2, SKP1, MINK1, PIGA, BGN, CHFR, RHOB, LAT, TMPO, ACTR2, GPR68, TNFRSF10D, SRSF1, SKIC8, GPER1, TGM4, IL3RA,
HSPH1, IL25, UHRF1, TKTL1, GJB2, NECTIN2, LURAP1, ATF1, PIM2, MAGEC2, C1orf116, CFL1, RETN, ETV6, TARS1, DAAM2, LATS2, FERMT3, MGMT, POSTN, NAV3, G6PD, ADGRE2, SFRP1
